GO term: extracellular matrix-cell signaling
Species: Mus musculus
Database: Gene Ontology annotations
Description: Any process that mediates the transfer of information between the extracellular matrix and a cell.
Identifier: GO:0035426
Synonyms: cell-extracellular matrix signalling; extracellular matrix-cell signalling
Parent terms: is a cell communication; is a signaling
Child terms with annotated genes: regulation of branching involved in salivary gland morphogenesis by extracellular matrix-epithelial cell signaling (1)
Aspect: biological process
Evidence codes: IDA direct assay; IMP mutant phenotype

Genes annotated directly (5):
- Cgnl1 (cingulin-like 1): acts upstream of or within, IMP PMID:29016873
- Fer (FER tyrosine kinase): involved in, IMP PMID:17606629
- Fzd4 (frizzled class receptor 4): involved in, IDA PMID:15035989
- Lrp5 (low density lipoprotein receptor-related protein 5): involved in, IDA PMID:15035989
- Ndp (Norrie disease (pseudoglioma) (human)): involved in, IDA PMID:15035989

Further genes annotated to more specific terms (1):
- Ntn4 (netrin 4)
